Compound: cabergoline
Species: Homo sapiens
Database: Probes & Drugs

Targets (18):
- ADRA1A (adrenoceptor alpha 1A): biochemical pActivity 6.54
- ADRA1B (adrenoceptor alpha 1B): biochemical pActivity 7.22
- ADRA1D (adrenoceptor alpha 1D): biochemical pActivity 6.78
- ADRA2A (adrenoceptor alpha 2A): biochemical pActivity 7.92
- ADRA2B (adrenoceptor alpha 2B): biochemical pActivity 7.14
- ADRA2C (adrenoceptor alpha 2C): biochemical pActivity 7.65
- DRD1 (dopamine receptor D1): biochemical pActivity 6.67
- DRD2 (dopamine receptor D2): biochemical pActivity 9.12
- DRD3 (dopamine receptor D3): biochemical pActivity 9.1
- DRD4 (dopamine receptor D4): biochemical pActivity 7.25
- DRD5 (dopamine receptor D5): biochemical pActivity 7.65
- HRH1 (histamine receptor H1): biochemical pActivity 5.86
- HTR1A (5-hydroxytryptamine receptor 1A): biochemical pActivity 7.7
- HTR1B (5-hydroxytryptamine receptor 1B): biochemical pActivity 6.32
- HTR1D (5-hydroxytryptamine receptor 1D): biochemical pActivity 8.06
- HTR2A (5-hydroxytryptamine receptor 2A): biochemical pActivity 8.21
- HTR2B (5-hydroxytryptamine receptor 2B): biochemical pActivity 8.93
- HTR2C (5-hydroxytryptamine receptor 2C): biochemical pActivity 6.16
